Organism: Drosophila melanogaster
Source: Gene Ontology annotations
Aspect: biological process
Evidence codes: IDA direct assay

Genes annotated directly (1):
- Fic (Fic domain-containing protein): involved in, IDA PMID:29089387

GO term: protein deadenylylation
The removal of an adenylyl group (adenosine 5'-monophosphate; AMP) from a protein amino acid.
Identifier: GO:0044602
Synonyms: protein deAMPylation
Parent terms: is a protein denucleotidylation
